Organism: Homo sapiens
Source: Enrichr library Rummagene signatures
Set type: gene sets mined from supplementary tables of open-access papers
Resource: https://rummagene.com/

Labelled down (513):
AAK1, ABCG4, ACLY, ACOT7, ACTC1, ACVR1B, ADD2, AHNAK2, AJUBA, AKAP12, AMIGO1, AMPH, ANKEF1, ANKRD6, ANO5, ANXA11, ANXA6, AP3B2, AP3D1, APBA1, ARHGAP36, ARHGEF9, ARL6IP6, ARMCX5-GPRASP2, ARRDC4,
ASGR2, ATCAY, ATL3, ATP1A1, ATP1A3, ATP2B3, ATP2B4, ATP6V0A1, ATP6V1A, ATP6V1B2, ATP6V1C1, ATP8A2, ATRNL1, ATXN7L3, B3GALNT1, B4GALNT1, B4GALT6, BAG4, BAMBI, BARHL1, BASP1, BCL2A1, BSN, BTRC, CACNA1B,
CACNA2D2, CACNA2D3, CACNB2, CACNB3, CALB2, CALM3, CAMK2D, CAMK2G, CAPRIN2, CAVIN1, CCDC136, CCDC77, CCL19, CD3E, CD82, CDC42EP1, CDH18, CDH8, CDK5R1, CDKN3, CDS1, CEP170B, CEP55, CERK, CHAT,
CHRFAM7A, CHRM2, CHRNA7, CHURC1-FNTB, CITED2, CKAP2, CKMT1A, CKMT1B, CLCN6, CLIP3, CLSTN3, CMAS, CNST, COCH, CORO2A, CPEB3, CPNE4, CREG2, CRMP1, CRYBA2, CTIF, CUX2, CYB561, CYBRD1, CYFIP2,
CYGB, DAAM1, DACH1, DAD1, DBH, DCC, DCLK1, DCX, DDX17, DDX24, DDX3Y, DENND2D, DGKB, DHRS11, DLG3, DMTN, DNAJA4, DOK6, EEF1A2, EEIG2, EHD3, EID2B, ELAPOR1, ELAVL2, ELOVL4,
ENC1, ENG, ENO2, ENTPD3, EPDR1, EPHA5, EPHA7, FAIM2, FAM234B, FAM241B, FARSB, FAXC, FBXL2, FGF14, FGF9, FGFRL1, FHOD3, FIBCD1, FNTB, FOCAD, FOLR2, FOLR3, FOXQ1, FPGT, FRMPD4,
FRRS1L, FRY, FST, FSTL4, FXYD6, FXYD6P3, FYB1, GAB3, GABARAPL1, GABARAPL3, GABPB2, GABRA3, GDF7, GFOD1, GGT7, GJC2, GJD2, GLP1R, GLS, GLTP, GNA12, GNAS, GNB5, GNG3, GNG4,
GOT1, GOT2, GPI, GPR137B, GPR176, GPRASP2, GPRIN1, GRAMD1B, GREM2, GRM8, GSG1L, GSK3B, HAPLN1, HCN1, HCN4, HK1, HOXA5, HPCAL4, HPRT1, HS6ST2, HSDL1, HSPA1B, HSPA4L, HTR1D, HUNK,
ID1, ID3, IFI30, IFIT2, IGLON5, IGSF3, IL13RA1, IL18BP, INA, INPP4A, INPP5F, IQSEC1, IRAG1, ITGB3BP, KATNB1, KCNA4, KCNB1, KCNC1, KCNC4, KCNE5, KCNJ3, KCNK3, KCNQ3, KCNQ5, KCNS2,
KCTD12, KDM5D, KIAA0513, KIAA0825, KIAA1549L, KIF21B, KIT, KLHL29, KLK10, KLK7, KSR2, L1CAM, LHFPL4, LHPP, LIMK1, LIN7A, LMTK2, LONRF2, LRP10, LRP8, LRRC2, LRRC38, LRRC75A, LRRN2, LSM11,
LYN, MAB21L1, MAFB, MAGEL2, MANEAL, MAP2K4, MAP3K20, MAPK9, MAPRE3, MAPT, MCAM, MEIS2, METRN, MGP, MICA, MICB, MMEL1, MOAP1, MUC3A, MUC3B, MYD88, MYG1, MYH10, MYO1D, NAP1L2,
NBEA, NCALD, NCDN, NCEH1, NDEL1, NDRG3, NECAP1, NEFH, NEFM, NHLH2, NHS, NKG7, NKIRAS1, NKRF, NLRC5, NMI, NMNAT2, NNMT, NOS1, NPAS1, NPTN, NR2F2, NRBP1, NREP, NRG1,
NSF, NSG1, NSG2, NT5DC3, NXPH3, NXPH4, OCRL, OLR1, ONECUT2, OPRK1, OSBPL10, PABPC1, PABPC3, PAIP2B, PAK1, PAK3, PAM, PANX1, PAQR8, PARM1, PCNX2, PCP4L1, PCSK1, PCSK2, PCYOX1L,
PDE1B, PDE4A, PDGFD, PFKM, PGM2L1, PHLPP2, PHOX2B, PHTF1, PI4KA, PIK3AP1, PIK3CG, PIM2, PKM, PLCB4, PLCXD2, PLCXD3, PLPPR4, PLSCR1, PLXND1, PNMA8A, PNMA8B, PPFIA4, PPP1R14A, PPP2R1A, PPP2R5D,
PRC1, PRICKLE1, PRKCE, PRPF19, PSPH, PTAFR, PTDSS1, PTER, PTGER4, PTK6, PTPN3, PTPRN2, PTPRU, QPCT, RAB15, RAB37, RAB3C, RAB9B, RALGPS2, RAP1GAP, RBFOX2, RBM24, RDH13, REEP1, REEP2,
RFK, RGS4, RIMKLA, RIMS4, RNF41, RNFT2, RNMT, RPL4, RPS12, RPS4X, RSPH4A, RTBDN, RTN2, RUSC1, RUSC2, RWDD2A, S100A1, S100A8, S100A9, S100B, SAMD4A, SAMD5, SCAMP5, SCN1A, SCN7A,
SCN8A, SCN9A, SDHD, SELE, SELENBP1, SERPINA1, SEZ6L, SGSM1, SHH, SIGLEC10, SIGLEC11, SIGLEC16, SLC16A5, SLC1A5, SLC24A3, SLC25A12, SLC2A6, SLC38A12, SLC41A2, SLC41A3, SLC60A1, SLC67A2, SLC6A17, SLC7A11, SLC8A1,
SLC8A3, SLC9A6, SLC9A7, SLF1, SLITRK3, SMAD6, SNAP91, SNCG, SNX10, SORCS3, SOX17, SPACDR, SPATS2, SPINT2, SPOCK2, SPPL2A, SPRED1, SPTAN1, SPTB, SRD5A1, SSTR3, STX1B, SUSD2, SV2B, SVOP,
SYN1, SYNGR1, SYNGR2, SYNJ1, SYP, SYT13, SYT2, SYT6, TACC2, TBC1D8, TBC1D9, TCAF1, TENM3, TESMIN, TIMP1, TJP2, TMEM132B, TMEM256, TMEM72, TMEM98, TNFSF13, TNFSF13B, TP53, TPGS2, TPRG1L,
TRANK1, TRIM32, TRIM56, TRIP13, TRNP1, TSPAN11, TSPAN2, TSPYL1, TSPYL6, TTC39A, TTC8, TTC9, TUBB2A, TUFT1, TUSC3, TYRO3, UBE2O, UBFD1, UNC80, UQCC1, USP11, USP35, VAT1L, VSTM5, VWA1,
WASF2, WNT4, WNT9A, WWTR1, XK, XKR4, YWHAG, YWHAH, ZDBF2, ZDHHC22, ZNF25, ZNF804A, ZNF821

Gene list: PMC8797064-CTM2-12-e692-s004.xlsx-Pairs Down-Reg miRNA - gene-Gene Name
Study: PMC8797064
